TG(24:1(15Z)/20:4(8Z,11Z,14Z,17Z)/22:5(4Z,7Z,10Z,13Z,16Z))
Homo sapiens, Harmonizome dataset HMDB Metabolites of Enzymes

Link: http://www.hmdb.ca/metabolites/HMDB52325
Set type: metabolite
Association: protein-metabolite associations by manual literature curation
Measurement: association by literature curation

Genes (34):
MTTP, CD36, LIPF, LIPC, LIPG, LPL, PNLIP, LIPA, MOGAT3, APOE, APOB, PLB1, PNPLA3, SLC27A1, DGAT1, CEL, CES1, CPT1B, CETP, MOGAT1, PNPLA4, PNLIPRP1, CPT2, CPT1A, PNLIPRP2,
LIPE, APOA1, MOGAT2, APOC3, APOA4, DGAT2, MGLL, P4HB, APOA5
